# 5-diphosphoinositol pentakisphosphate 1-kinase activity

Organism: Schizosaccharomyces pombe
Source: Gene Ontology annotations
Aspect: molecular function
Evidence codes: IBA biological aspect of ancestor; IDA direct assay

Catalysis of the reaction: ATP + 1D-myo-inositol 5-diphosphate pentakisphosphate = ADP + 1D-myo-inositol bisdiphosphate tetrakisphosphate.

Genes annotated directly (1):
- asp1 (inositol hexakisphosphate kinase/inositol pyrophosphate synthase): enables, IDA PMID:26422458; IDA PMID:27697865; IBA

Identifier: GO:0033857
Parent terms: is a diphosphoinositol pentakisphosphate kinase activity
